Structure: femur (part 1 of 2)
Species: Mus musculus
Database: Alliance of Genome Resources curated wild-type expression
Identifier: EMAPA:19143
Parent terms: is a hindlimb long bone; is a upper leg bone; part of upper leg
Child terms with annotated genes: femur diaphysis (6); femur epiphysis (12); femur metaphysis (5); head of femur (6)
Aspect: anatomical structure

Genes expressed here (942):
- Klf9: (TS23, RNA in situ) PMID:21267068
- Prkcd: (TS28, RT-PCR)
- Matn4: (TS28, immunohistochemistry) PMID:11279097
- Oprd1 (opioid receptor, delta 1): (TS28, RT-PCR)
- Epb41l2: (TS23, RNA in situ) PMID:21267068
- Clec7a: (TS28, RT-PCR) PMID:31202927
- Gp6: (TS28, RNA in situ) PMID:10961879
- Casp3: (TS27, immunohistochemistry) PMID:24862038
- Chrd: (TS23, RNA in situ) PMID:10767089
- Rap1gap: (TS23, RNA in situ) PMID:21267068
- Gas1: (TS28, RT-PCR)
- Cep152: (TS23, RNA in situ) PMID:21267068
- Mir615: (TS23, RNA in situ) PMID:21267068
- Frk: (TS28, RT-PCR)
- Ism1: (TS23, RNA in situ) PMID:21267068
- Tmsb15l: (TS23, RNA in situ) PMID:21267068
- Fkbp5 (FK506 binding protein 5): (TS28, RT-PCR)
- Prkca (protein kinase C, alpha): (TS28, RT-PCR)
- Zfp469: (TS23, RNA in situ) PMID:21267068
- Dlx3: (TS28, RT-PCR) PMID:24948010
- Kdelr2: (TS23, RNA in situ) PMID:21267068
- Fam91a1: (TS23, RNA in situ) PMID:21267068
- Ptprv: (TS28, RNase protection) PMID:8951793; (TS24, knock-in reporter) PMID:15042706; 1 more
- Slc6a13: (TS28, RT-PCR)
- Tex48: (TS23, RNA in situ) PMID:21267068
- Art1: (TS28, RT-PCR)
- Lars1: (TS23, RNA in situ) PMID:21267068
- Slc13a5: (TS28, RT-PCR) PMID:31202927
- Esr2: (TS24, RNA in situ) PMID:10330493
- Id1: (TS26, western) PMID:24001775; (TS26, western) PMID:21925315
- Mapk1: (TS28, RT-PCR)
- Fgf23: (TS28, RT-PCR) PMID:28794403; (TS27, RT-PCR) PMID:28794403; 2 more
- Cpm: (TS23, RNA in situ) PMID:21267068
- Ing4: (TS23, RNA in situ) PMID:21267068
- Tubb2a (tubulin, beta 2A class IIA): (TS28, RT-PCR)
- Cd200: (TS23, RNA in situ) PMID:21267068; (TS27, immunohistochemistry) PMID:20200945; 3 more
- Mcl1: (TS28, RT-PCR)
- 2310057M21Rik: (TS23, RNA in situ) PMID:21267068
- Ero1a: (TS28, RT-PCR) PMID:31202927
- Fkbp9: (TS23, RNA in situ) PMID:21267068
- Adora2b: (TS28, RT-PCR)
- Tmem50b: (TS23, RNA in situ) PMID:21267068
- Sohlh1: (TS23, RNA in situ) PMID:21267068
- Mir671: (TS23, RNA in situ) PMID:21267068
- Panx1: (TS28, RT-PCR) PMID:31202927
- Sox6: (TS28, RT-PCR)
- Eme1: (TS23, RNA in situ) PMID:21267068
- Hdac9: (TS28, RT-PCR) PMID:31202927
- Alox5ap: (TS25, RT-PCR) PMID:29174564
- Mir540: (TS23, RNA in situ) PMID:21267068
- Smc2: (TS28, RT-PCR)
- Amhr2 (anti-Mullerian hormone type 2 receptor): (TS28, RT-PCR) PMID:31202927
- Limk1: (TS28, RT-PCR)
- Eno3: (TS28, RT-PCR)
- Arhgap12: (TS23, RNA in situ) PMID:21267068
- Igkc: (TS28, RT-PCR)
- Fpgs: (TS28, RT-PCR)
- Tut7: (TS23, RNA in situ) PMID:21267068
- Mir697: (TS23, RNA in situ) PMID:21267068
- Hoxa7: (TS28, RT-PCR)
- Spp1: (TS24, immunohistochemistry) PMID:31461896; (TS24, immunohistochemistry) PMID:35806427; 10 more
- Pcp4: (TS23, RNA in situ) PMID:21267068
- Clec3a: (TS27, immunohistochemistry) PMID:29146595
- Pcsk6: (TS23, RNA in situ) PMID:21267068
- F2rl1: (TS25, immunohistochemistry) PMID:10617151
- Ccdc88c: (TS23, RNA in situ) PMID:21267068
- Chad: (TS23, RNA in situ) PMID:21267068
- Scn5a: (TS23, RNA in situ) PMID:21267068
- En1: (TS28, RT-PCR)
- Efs: (TS28, RT-PCR)
- Natd1 (N-acetyltransferase domain containing 1): (TS23, RNA in situ) PMID:21267068
- Bglap2: (TS28, RT-PCR) PMID:12756187; (TS28, RT-PCR) PMID:18487609; 10 more
- Cd48: (TS28, RT-PCR) PMID:31202927
- Itga11 (integrin alpha 11): (TS23, RNA in situ) PMID:21267068
- Runx2: (TS24, RNA in situ) PMID:12756187; (TS24, RNA in situ) PMID:10213384; 9 more
- Cnot7: (TS23, RNA in situ) PMID:21267068
- Eln: (TS23, RNA in situ) PMID:21267068
- Cacnb3: (TS28, RT-PCR)
- Pcdhga12: (TS23, RNA in situ) PMID:21267068
- Deaf1: (TS23, RNA in situ) PMID:21267068
- Mmp14: (TS28, RT-PCR) PMID:27085457; (TS25, RNA in situ) PMID:9325265
- Jdp2: (TS23, RNA in situ) PMID:21267068
- Xrcc1: (TS28, RT-PCR)
- Pde1b: (TS23, RNA in situ) PMID:21267068
- Tbcc: (TS23, RNA in situ) PMID:21267068
- Chac1: (TS28, RT-PCR) PMID:31202927
- Gpr35: (TS28, RT-PCR) PMID:31202927
- Mtcp1: (TS28, RT-PCR)
- Cacna1c: (TS26, immunohistochemistry) PMID:16059921; (TS27, immunohistochemistry) PMID:16059921; 2 more
- Bnc2: (TS27, knock-in reporter) PMID:26923665
- Ifitm5 (interferon induced transmembrane protein 5): (TS25, western) PMID:29174564; (TS25, RT-PCR) PMID:29174564; 2 more
- Atad3a: (TS27, western) PMID:36000457
- Ccn2: (TS24, RNA in situ) PMID:15981023; (TS27, RNA in situ) PMID:15981023; 1 more
- Aqp1 (aquaporin 1): (TS23, RNA in situ) PMID:21267068
- Map2k6: (TS28, RT-PCR)
- Tmem97: (TS23, RNA in situ) PMID:21267068
- Myadm: (TS23, RNA in situ) PMID:21267068
- Adrb1: (TS28, RT-PCR)
- Cyp7b1: (TS28, RT-PCR)
- Zfp354a: (TS28, RT-PCR)
- En2: (TS28, RT-PCR)
- Cdc42: (TS28, RT-PCR)
- St8sia1: (TS28, RT-PCR)
- Bcl2a1a (B cell leukemia/lymphoma 2 related protein A1a): (TS28, RT-PCR) PMID:31202927
- A530013C23Rik: (TS23, RNA in situ) PMID:21267068
- Notch2: (TS28, western) PMID:18297083; (TS28, RT-PCR)
- Fos: (TS28, RT-PCR); (TS24, RNA in situ) PMID:7700631
- Cd248: (TS23, RNA in situ) PMID:21267068
- Fadd: (TS28, RT-PCR)
- Rspo2: (TS24, RT-PCR) PMID:24108661
- Gnb1: (TS28, RT-PCR)
- Slc36a2: (TS28, RT-PCR) PMID:31202927; (TS23, RNA in situ) PMID:21267068
- Rsph1: (TS23, RNA in situ) PMID:21267068
- Slc16a2: (TS24, RT-PCR) PMID:19133747; (TS28, RT-PCR) PMID:19133747; 1 more
- Tenm4: (TS26, RNA in situ) PMID:24648313
- Ppp1r14b: (TS23, RNA in situ) PMID:21267068
- Hs3st1: (TS23, RNA in situ) PMID:21267068
- Nr2c2: (TS28, RT-PCR)
- Ccnb1: (TS28, RT-PCR)
- Smad6: (TS24, RNA in situ) PMID:18644788
- Sgms2 (sphingomyelin synthase 2): (TS28, RT-PCR) PMID:31202927; (TS23, RNA in situ) PMID:21267068
- Zpld1: (TS23, RNA in situ) PMID:21267068
- Tcam1: (TS23, RNA in situ) PMID:21267068
- Tnmd: (TS23, RNA in situ) PMID:21267068
- Mag: (TS28, RT-PCR)
- Tnfsf9: (TS23, RNA in situ) PMID:21267068; (TS28, RT-PCR) PMID:31202927
- Ywhaq: (TS28, RT-PCR)
- Apba2: (TS23, RNA in situ) PMID:21267068
- Adrm1: (TS23, RNA in situ) PMID:21267068
- Fgl2: (TS28, RT-PCR) PMID:31202927
- Vasn: (TS25, knock-in reporter) PMID:22426063
- Selenop: (TS24, RT-PCR) PMID:24108661
- Cenps: (TS23, RNA in situ) PMID:21267068
- Cdc73: (TS28, immunohistochemistry) PMID:28384511
- Mir34b: (TS23, RNA in situ) PMID:21267068
- Itgb3: (TS28, RT-PCR) PMID:20440000
- Drd5 (dopamine receptor D5): (TS28, RT-PCR)
- Eno2: (TS28, RT-PCR)
- Faf1: (TS28, RT-PCR)
- Panx2: (TS28, RT-PCR) PMID:31202927
- Tbxa2r: (TS28, RT-PCR)
- Id2: (TS26, western) PMID:21925315; (TS28, immunohistochemistry) PMID:21925315
- Vcl: (TS28, RT-PCR)
- Slc16a3: (TS28, RT-PCR) PMID:31202927
- Svop: (TS23, RNA in situ) PMID:21267068
- Mir140: (TS23, RNA in situ) PMID:21267068
- Suco: (TS28, northern) PMID:20440000
- Dad1 (defender against cell death 1): (TS28, RT-PCR); (TS23, RNA in situ) PMID:21267068
- Fgfr3: (TS24, RNA in situ) PMID:18832069
- Dnajc3: (TS28, RT-PCR)
- Itga6: (TS28, RT-PCR)
- Mir501: (TS23, RNA in situ) PMID:21267068
- Naga: (TS23, RNA in situ) PMID:21267068
- Rida: (TS28, RT-PCR)
- Kcnj12: (TS28, RT-PCR)
- Commd9: (TS23, RNA in situ) PMID:21267068
- Cep250: (TS28, RT-PCR)
- Akt1: (TS28, RT-PCR)
- Rnase1: (TS28, RT-PCR)
- F10: (TS25, immunohistochemistry) PMID:31461896
- Tmem59: (TS23, RNA in situ) PMID:21267068
- Pon2: (TS28, RT-PCR)
- Abtb2: (TS23, RNA in situ) PMID:21267068
- Pnoc: (TS28, RT-PCR)
- Dcbld1: (TS23, RNA in situ) PMID:21267068
- Cd79b: (TS28, RT-PCR)
- Stard3nl: (TS23, RNA in situ) PMID:21267068
- Flot2: (TS28, RT-PCR)
- Tjp1: (TS28, RT-PCR)
- Phex: (TS28, RT-PCR) PMID:20440000; (TS28, RT-PCR) PMID:31202927; 1 more
- Itgb4: (TS28, RT-PCR)
- Rpsa: (TS28, RT-PCR)
- Hgf: (TS28, RT-PCR)
- Peli2: (TS23, RNA in situ) PMID:21267068
- Pdzrn4: (TS23, RNA in situ) PMID:21267068
- Ager: (TS28, RT-PCR)
- Skint4: (TS23, RNA in situ) PMID:21267068
- Dhh: (TS28, RT-PCR)
- Cd7: (TS28, RT-PCR)
- Col11a2: (TS24, RNA in situ) PMID:18644788
- Dpt: (TS24, RT-PCR) PMID:24108661
- Smtnl2: (TS28, RT-PCR) PMID:31202927
- Ncdn: (TS28, RNA in situ) PMID:10231559
- Tank: (TS28, RT-PCR)
- Smim14: (TS23, RNA in situ) PMID:21267068
- Pop4 (processing of precursor 4, ribonuclease P/MRP family, (S. cerevisiae)): (TS23, RNA in situ) PMID:21267068
- Smad7: (TS24, RNA in situ) PMID:18644788; (TS24, immunohistochemistry) PMID:18644788
- Rflna: (TS23, RNA in situ) PMID:21267068
- Crip1: (TS28, RT-PCR)
- Cadm1: (TS28, RT-PCR) PMID:31202927
- Tgm2: (TS26, immunohistochemistry) PMID:18594942
- Fabp3: (TS28, RT-PCR); (TS28, RT-PCR) PMID:31202927
- Crygd (crystallin, gamma D): (TS23, RNA in situ) PMID:21267068
- Slc7a8: (TS28, RT-PCR) PMID:19133747; (TS26, RT-PCR) PMID:19133747; 1 more
- Cd247: (TS28, RT-PCR)
- Ptgir: (TS28, RT-PCR)
- Tnfaip1: (TS23, RNA in situ) PMID:21267068
- Chst5: (TS23, RNA in situ) PMID:21267068
- Cftr: (TS28, RT-PCR)
- Mcm7 (minichromosome maintenance complex component 7): (TS28, RT-PCR)
- Pgf: (TS24, RT-PCR) PMID:11804779
- Trib3: (TS28, RT-PCR) PMID:31202927
- Plekhb1: (TS23, RNA in situ) PMID:21267068
- Ghr: (TS28, RT-PCR)
- Wnt1: (TS28, RT-PCR)
- Laptm5: (TS24, RT-PCR) PMID:24108661; (TS28, RT-PCR)
- Pcna: (TS27, immunohistochemistry) PMID:20440000
- Ccna2: (TS28, RT-PCR)
- Tubb5: (TS28, RT-PCR)
- Mcf2: (TS23, RNA in situ) PMID:21267068
- H2-DMa: (TS28, RT-PCR)
- Ghrh: (TS28, RT-PCR)
- Wnt11: (TS28, RT-PCR)
- Mapk8ip2: (TS23, RNA in situ) PMID:21267068
- Bcl2: (TS28, RT-PCR)
- Cd2: (TS28, RT-PCR)
- Stat1: (TS28, RT-PCR)
- Itpr3: (TS23, RNA in situ) PMID:21267068
- Slc6a9: (TS28, RT-PCR)
- Col27a1: (TS23, RNA in situ) PMID:21267068
- Mmp9: (TS25, immunohistochemistry) PMID:24992711; (TS24, immunohistochemistry) PMID:36000457; 2 more
- Gal: (TS28, RT-PCR); (TS23, immunohistochemistry) PMID:19263439
- Fnta: (TS28, RT-PCR)
- Nrp1: (TS24, RT-PCR) PMID:11804779
- Myf5 (myogenic factor 5): (TS28, RT-PCR)
- Rtkn: (TS28, RT-PCR)
- Cd22: (TS28, RT-PCR)
- Sec16b: (TS23, RNA in situ) PMID:21267068
- Mdfi: (TS23, RNA in situ) PMID:21267068
- Cr1l: (TS28, RT-PCR)
- Ak2 (adenylate kinase 2): (TS28, RT-PCR)
- Col24a1 (collagen, type XXIV, alpha 1): (TS23, RNA in situ) PMID:21267068
- Cck: (TS28, RT-PCR)
- Cd4: (TS28, RT-PCR)
- Fmod: (TS23, RNA in situ) PMID:21267068
- Bax (BCL2-associated X protein): (TS28, RT-PCR)
- Bambi: (TS23, RNA in situ) PMID:21267068
- Plod1: (TS23, RNA in situ) PMID:21267068
- Sumf1: (TS24, RNA in situ) PMID:18832069
- Pecam1: (TS23, immunohistochemistry) PMID:11804779; (TS27, immunohistochemistry) PMID:24862038
- Faap100: (TS23, RNA in situ) PMID:21267068
- Adcy5: (TS28, RT-PCR)
- Snai2: (TS24, knock-in reporter) PMID:23322385
- Ppm1g: (TS28, RT-PCR)
- Cd55: (TS28, RT-PCR)
- Ube2ql1: (TS28, RT-PCR) PMID:31202927
- Cdkl4: (TS23, RNA in situ) PMID:21267068
- Clca3a1: (TS23, RNA in situ) PMID:21267068
- Thbs2: (TS24, RT-PCR) PMID:24108661; (TS23, immunohistochemistry) PMID:9705966
- Cnbp: (TS28, RT-PCR)
- Shc3: (TS28, RT-PCR)
- Mir331: (TS23, RNA in situ) PMID:21267068
- Grm4: (TS23, RNA in situ) PMID:21267068
- Ribc2: (TS23, RNA in situ) PMID:21267068
- Ryk: (TS28, RT-PCR)
- Ret: (TS28, RT-PCR)
- Tal1: (TS23, immunohistochemistry) PMID:8118024
- Stc1: (TS25, RNA in situ) PMID:11691643; (TS28, northern) PMID:11897801; 1 more
- Slc26a2: (TS28, RT-PCR)
- Ltv1: (TS23, RNA in situ) PMID:21267068
- Bag1: (TS28, RT-PCR)
- Cdkn3: (TS23, RNA in situ) PMID:21267068
- Trps1: (TS23, RNA in situ) PMID:21267068
- Gdf10: (TS23, RNA in situ) PMID:21267068
- P4ha3: (TS23, RNA in situ) PMID:21267068
- Fbp2: (TS28, RT-PCR)
- Mospd2: (TS23, RNA in situ) PMID:21267068
- Gdnf: (TS23, RNA in situ) PMID:8808409; (TS28, RT-PCR)
- Slc23a3: (TS28, RT-PCR)
- Mir539: (TS23, RNA in situ) PMID:21267068
- H2-DMb1: (TS28, RT-PCR)
- Thbd: (TS23, RNA in situ) PMID:21267068
- Mir532: (TS23, RNA in situ) PMID:21267068
- Fam167a (family with sequence similarity 167, member A): (TS23, RNA in situ) PMID:21267068
- Mvk: (TS23, RNA in situ) PMID:21267068
- Mepe: (TS28, RT-PCR) PMID:31202927; (TS28, RT-PCR) PMID:20440000
- Foxi1: (TS23, RNA in situ) PMID:21267068
- Gli1: (TS23, RNA in situ) PMID:21267068
- Cfh: (TS23, RNA in situ) PMID:21267068
- Wdr48: (TS26, western) PMID:21925315
- Slc2a1: (TS28, RT-PCR) PMID:31202927; (TS28, RT-PCR)
- Tnfsf12: (TS23, RNA in situ) PMID:21267068
- Nos2: (TS28, RT-PCR)
- Rhod: (TS28, RT-PCR)
- Trpv4: (TS23, RNA in situ) PMID:21267068
- Kcnh1: (TS28, RT-PCR)
- Itgb2: (TS28, RT-PCR)
- Col10a1: (TS26, immunohistochemistry) PMID:16059921; (TS25, RT-PCR) PMID:29174564; 22 more
- Tnfsf4: (TS23, RNA in situ) PMID:21267068
- Ccl27a: (TS23, RNA in situ) PMID:21267068
- Hoxc8: (TS28, RT-PCR)
- Mir509: (TS23, RNA in situ) PMID:21267068
- Mir93: (TS23, RNA in situ) PMID:21267068
- Mapk3: (TS28, RT-PCR)
- BC039771: (TS23, RNA in situ) PMID:21267068
- Tmc1: (TS23, RNA in situ) PMID:21267068
- Kras: (TS28, RT-PCR)
- Nexmif: (TS23, RNA in situ) PMID:21267068
- Mir668: (TS23, RNA in situ) PMID:21267068
- Cimip2c: (TS23, RNA in situ) PMID:21267068
- Steap3: (TS23, RNA in situ) PMID:21267068
- Cacna1h: (TS28, immunohistochemistry) PMID:16059921; (TS24, immunohistochemistry) PMID:16059921; 1 more
- Ebi3: (TS23, RNA in situ) PMID:21267068
- Vegfb: (TS28, RT-PCR); (TS24, RT-PCR) PMID:11804779
- Camk4: (TS28, RT-PCR)
- Slc6a12: (TS28, RT-PCR)
- Col2a1: (TS26, RNA in situ) PMID:32244499; (TS26, RNA in situ) PMID:24648313; 16 more
- Src: (TS28, RT-PCR)
- Cops7b: (TS23, RNA in situ) PMID:21267068
- Cp: (TS28, RT-PCR)
- Stk35: (TS23, RNA in situ) PMID:21267068
- Fsd2: (TS23, RNA in situ) PMID:21267068
- Slc9b2: (TS23, RNA in situ) PMID:21267068
- Nefh: (TS28, RT-PCR)
- Mir676: (TS23, RNA in situ) PMID:21267068
- Mir300: (TS23, RNA in situ) PMID:21267068
- Mir291b: (TS23, RNA in situ) PMID:21267068
- H4c14: (TS28, RT-PCR) PMID:18487609
- Ttc16: (TS23, RNA in situ) PMID:21267068
- Mnat1: (TS28, RT-PCR)
- Dkk1: (TS28, RT-PCR) PMID:31202927
- Pla2g2c: (TS28, RT-PCR)
- E130006D01Rik: (TS23, RNA in situ) PMID:21267068
- Elmo3 (engulfment and cell motility 3): (TS23, RNA in situ) PMID:21267068
- Nefl: (TS28, RT-PCR)
- Mettl22: (TS23, RNA in situ) PMID:21267068
- Ptger1: (TS28, RT-PCR)
- Hspa4l: (TS28, RT-PCR)
- Gadd45b: (TS23, RNA in situ) PMID:16144844; (TS23, immunohistochemistry) PMID:16144844
- Gucy1a1: (TS23, RNA in situ) PMID:21267068
- Pdx1: (TS23, RNA in situ) PMID:21267068
- P4ha1: (TS28, RT-PCR) PMID:31202927
- Ezh2: (TS28, RT-PCR)
- Col11a1: (TS23, RNA in situ) PMID:21267068
- Stat3: (TS28, RT-PCR)
- Ubxn10: (TS23, RNA in situ) PMID:21267068
- Synb: (TS24, RT-PCR) PMID:31360740; (TS28, RT-PCR) PMID:31360740
- Ywhaz: (TS28, RT-PCR)
- Rgl2: (TS28, RT-PCR)
- P3h1: (TS23, RNA in situ) PMID:21267068
- Srprb: (TS23, RNA in situ) PMID:21267068
- Tmc5: (TS23, RNA in situ) PMID:21267068
- Atf4 (activating transcription factor 4): (TS28, immunohistochemistry) PMID:19232401; (TS24, immunohistochemistry) PMID:19232401; 2 more
- Kcnab2: (TS28, RT-PCR)
- Msr1: (TS28, RT-PCR)
- Map3k1: (TS28, RT-PCR)
- Hhip: (TS28, RT-PCR) PMID:31202927; (TS23, RNA in situ) PMID:21267068
- Tsga10ip: (TS23, RNA in situ) PMID:21267068
- Stfa3: (TS25, RT-PCR) PMID:29174564
- Ms4a1: (TS28, RT-PCR)
- Ncmap: (TS23, RNA in situ) PMID:21267068
- Ddx3x: (TS28, RT-PCR)
- Tox: (TS23, RNA in situ) PMID:21267068
- Mir497: (TS23, RNA in situ) PMID:21267068
- Creld2: (TS23, RNA in situ) PMID:21267068
- Smpd3: (TS23, RNA in situ) PMID:21267068; (TS28, RT-PCR) PMID:31202927
- Slc39a14: (TS23, RNA in situ) PMID:21267068
- Slc22a6: (TS23, RNA in situ) PMID:21267068
- Txlng: (TS24, immunohistochemistry) PMID:19232401; (TS28, immunohistochemistry) PMID:19232401; 1 more
- Hspb1: (TS28, RT-PCR)
- Ppfibp2: (TS23, RNA in situ) PMID:21267068
- Mir484: (TS23, RNA in situ) PMID:21267068
- Snx10: (TS28, RT-PCR) PMID:22174188
- Btg3: (TS24, knock-in reporter) PMID:19234306
- Igfbp2 (insulin-like growth factor binding protein 2): (TS24, RNA in situ) PMID:24108661
- Psmc1: (TS28, RT-PCR)
- Cfap97d2: (TS23, RNA in situ) PMID:21267068
- Psap: (TS28, RT-PCR)
- Pdpn (podoplanin): (TS28, RT-PCR) PMID:20440000
- Ptprz1: (TS28, RT-PCR) PMID:31202927
- Igfbp3: (TS24, RT-PCR) PMID:24108661
- Mamdc2: (TS28, RT-PCR) PMID:31202927
- Fas: (TS28, RT-PCR)
- Col4a1: (TS28, RT-PCR)
- Slc10a7: (TS24, RNA in situ) PMID:31191616
- Pafah1b3: (TS28, RT-PCR)
- Grem1: (TS23, RNA in situ) PMID:21267068
- Spmip6: (TS23, RNA in situ) PMID:21267068
- Thy1: (TS23, RNA in situ) PMID:21267068
- Arsb: (TS23, RNA in situ) PMID:21267068
- Hoxc6 (homeobox C6): (TS28, RT-PCR)
- Tbx4: (TS24, RNA in situ) PMID:22972626
- Bad: (TS28, RT-PCR)
- Tnf: (TS28, RT-PCR)
- Itga5: (TS28, RT-PCR)
- Drd3 (dopamine receptor D3): (TS28, RT-PCR)
- Prkcg (protein kinase C, gamma): (TS28, RT-PCR)
- Elavl1: (TS24, immunohistochemistry) PMID:26853752
- Mme: (TS28, RT-PCR)
- Cit: (TS23, RNA in situ) PMID:21267068
- Irx3: (TS23, immunohistochemistry) PMID:28059449
- Stk36: (TS23, RNA in situ) PMID:21267068
- Atp6v0d1: (TS28, RT-PCR)
- Mea1: (TS28, RT-PCR)
- Usp10: (TS28, RT-PCR)
- Entpd3: (TS23, RNA in situ) PMID:21267068
- Sox14: (TS28, RT-PCR)
- Fcgrt: (TS23, RNA in situ) PMID:21267068
- H2-T22: (TS23, RNA in situ) PMID:21267068
- Dnajc2: (TS28, RT-PCR)
- Ei24: (TS28, RT-PCR)
- Rit1: (TS23, RNA in situ) PMID:21267068
- Or13e8: (TS23, RNA in situ) PMID:21267068
- Mir505: (TS23, RNA in situ) PMID:21267068
- Hmga1: (TS28, northern) PMID:10767541
- Slc44a1: (TS23, RNA in situ) PMID:21267068
- Alpl: (TS23, RNA in situ) PMID:21267068; (TS28, RT-PCR) PMID:18487609; 3 more
- Ptpn11: (TS28, RT-PCR)
- Kif5a: (TS23, RNA in situ) PMID:21267068
- Dcx: (TS28, knock-in reporter) PMID:17897623
- Cox4i1: (TS28, RT-PCR)
- Zfp36l1: (TS28, RT-PCR)
- Lmbrd2: (TS23, RNA in situ) PMID:21267068
- Acp5: (TS24, RT-PCR) PMID:31360740; (TS23, RNA in situ) PMID:21267068; 3 more
- Bcl2l1: (TS28, RT-PCR)
- Rara: (TS28, RT-PCR)
- Rad21: (TS28, RT-PCR)
- Pdgfa: (TS28, RT-PCR)
- Flt1: (TS24, RT-PCR) PMID:11804779; (TS28, RT-PCR)
- Nf1: (TS28, RT-PCR)
- Gpr19 (G protein-coupled receptor 19): (TS23, RNA in situ) PMID:21267068; (TS28, RT-PCR)
- Ptch1: (TS23, RNA in situ) PMID:21267068; (TS27, RNA in situ) PMID:18832069; 4 more
- Ankrd37: (TS28, RT-PCR) PMID:31202927
- Clgn: (TS28, RT-PCR)
- Ppm1e: (TS28, RT-PCR) PMID:31202927
- Aurkb: (TS28, RT-PCR)
- Myh11: (TS28, RT-PCR)
- Lpar4: (TS23, RNA in situ) PMID:21267068
- Papss2 (3'-phosphoadenosine 5'-phosphosulfate synthase 2): (TS23, RNA in situ) PMID:21267068
- Slc8a3: (TS23, RNA in situ) PMID:21267068; (TS28, RT-PCR) PMID:31202927
- F8: (TS28, RT-PCR)
- Tmc3: (TS23, RNA in situ) PMID:21267068
- Ptk2: (TS28, RT-PCR)
- Kcnma1: (TS28, RT-PCR)
- Mir291a: (TS23, RNA in situ) PMID:21267068
- Msmp: (TS25, RT-PCR) PMID:29174564
- Col6a5: (TS27, RT-PCR) PMID:18276594
- Itgb5: (TS28, RT-PCR)
- Rhbdl2: (TS28, RT-PCR) PMID:31202927; (TS23, RNA in situ) PMID:21267068
- Tnfsf11: (TS26, northern) PMID:9837769; (TS26, RT-PCR) PMID:23895994; 1 more
- Fosl2 (fos-like antigen 2): (TS24, RNA in situ) PMID:7700631
- Pml: (TS28, RT-PCR)
- Cidec (cell death-inducing DFFA-like effector c): (TS28, RT-PCR)
- Ccl27al (C-C motif chemokine ligand 27A like): (TS23, RNA in situ) PMID:21267068
- Cdx2: (TS28, RT-PCR)
- Sox9: (TS26, western) PMID:27012200; (TS26, RNA in situ) PMID:9119111; 8 more
- Npr2: (TS23, RNA in situ) PMID:21267068
- Cxcl12: (TS28, RT-PCR)
- Mir34c: (TS23, RNA in situ) PMID:21267068
- Cnr1: (TS28, RT-PCR)
- Stmn3: (TS23, RNA in situ) PMID:21267068
- Mir700: (TS23, RNA in situ) PMID:21267068
- Kl: (TS26, RT-PCR) PMID:28794403; (TS27, RT-PCR) PMID:28794403; 1 more
- Rgs7: (TS23, RNA in situ) PMID:21267068
- Adamts15: (TS23, RNA in situ) PMID:21267068
- Sstr1: (TS28, RT-PCR)
- Cfap119 (cilia and flagella associated protein 119): (TS23, RNA in situ) PMID:21267068
- Bcl9l: (TS23, RNA in situ) PMID:21267068
- Atp6v1g1: (TS28, RT-PCR) PMID:27085457
- Glrp1: (TS28, RT-PCR)
- Oaz1: (TS28, RT-PCR)
- Mir770: (TS23, RNA in situ) PMID:21267068
- Col1a1: (TS28, RT-PCR) PMID:20440000; (TS28, RT-PCR) PMID:18487609; 11 more
- Hk2 (hexokinase 2): (TS28, RT-PCR) PMID:31202927
- Tyrp1: (TS23, RNA in situ) PMID:21267068
- Htr5a: (TS28, RT-PCR)
- Mns1 (meiosis-specific nuclear structural protein 1): (TS28, RT-PCR)
- Ccnd2: (TS28, RT-PCR)
- Map4k2 (mitogen-activated protein kinase kinase kinase kinase 2): (TS28, RT-PCR)
- Cd47: (TS28, RT-PCR)
- Smagp: (TS28, RT-PCR) PMID:31202927
- Trp53: (TS28, RT-PCR)
- Oas1a: (TS23, RNA in situ) PMID:21267068
- Ccng1: (TS28, RT-PCR)
- Acot6: (TS23, RNA in situ) PMID:21267068
